Organism: Canis lupus familiaris
Source: Gene Ontology annotations
Aspect: biological process
Evidence codes: IBA biological aspect of ancestor

Genes annotated directly (1):
- AMN (amnion associated transmembrane protein): involved in, IBA

Further genes annotated to more specific terms (1):
EDNRA

GO term: renal protein absorption
A renal system process in which proteins are taken up from the collecting ducts, glomerulus and proximal and distal loops of the nephron. In non-mammalian species, absorption may occur in related structures (e.g. protein absorption is observed in nephrocytes in Drosophila, see PMID:23264686).
Identifier: GO:0097017
Parent terms: is a renal absorption
Child terms with annotated genes: renal albumin absorption (1)
